Organism: Homo sapiens
Source: Harmonizome dataset Allen Brain Atlas Prenatal Human Brain Tissue Gene Expression Profiles
Set type: tissue
Association: gene-tissue associations by differential expression of gene across tissues
Measurement: gene expression by microarray

High expression (406):
POPDC1, GABBR1, POPDC3, GPR151, PTF1A, CCDC192, CLC, POU4F1, VAV3, ARHGAP24, IRX5, CHRNB3, IRX3, ENO3, GRXCR1, FAM167A, CRNDE, CHRM2, IRX2-DT, IRX2, DLK1, NTNG2, LOC780529, ZMAT4, ONECUT1,
KCNK12, RFTN1, SMPX, PLCH1, LINC01346, KCNMB2, HTR4, SLC17A8, MMRN1, ABCC4, PLEKHA6, TLL1, CHRNA6, THRSP, PPIP5K1, PCSK1, UFSP1, CBLN1, SRRM3, DMBX1, KASH5, ONECUT2, CT47B1, TLL2, C1QTNF9,
IRX1, XRCC3, ASH1L-AS1, SLC22A4, CRYBB3, SLC16A14, NLGN4X, DMRT2, DZIP1, MAPK4, ONECUT3, PAM, ZFP2, APOOL, C1QTNF9B, USP24, OR1A2, GNG13, MC4R, LOC727799, RSPO1, ERICH6, LGI2, APCDD1, COX8A,
LGALS14, MEIS3P1, PELP1, NAA38, WNT3, CDH8, SLC7A14, HCCAT5, KRT80, FGF19, ADAMTS19, GATA2, RGMB, PLEKHA4, PODNL1, ESPN, CLEC18B, GALR1, ADCYAP1, OTX2, KCNH8, RGS4, C16orf82, SCTR, POMGNT2,
PEAK1, RASL12, OR8H3, PPP1R3E, RIPPLY3, STAB2, SCN3B, PIAS1, CASKIN2, KLHL41, ANO1, SP5, CBLN2, TSSK2, PAX9, UGT3A2, ACOT12, CNTNAP5, LOC728470, CNNM2, NWD2, NLGN4Y, FAAH2, SYT15, GPR50-AS1,
GNA15, CXXC5, DKFZp434L192, BFSP1, ZFHX2, AWAT2, IP6K3, RILP, KCNH5, SYNE3, TCN2, PTPRQ, RBKS, DZIP3, LHFPL1, ZSCAN12, ZNF436-AS1, PEX26, FOXA1, NANOS1, ZMYND12, CDH22, SMIM22, PATL1, ELFN1,
LINC00689, CHRNA3, SOD3, PAX7, LOC51145, VSTM5, TMEM74B, IL17REL, MINAR2, NGB, CEACAM21, ACYP2, C10orf105, PPARGC1A, OSMR, RHOXF2, BOLL, MEI1, C2orf92, VDR, TAPBP, MDGA1, TRIM74, CLIC6, CLDN4,
RASAL2, TMEM235, FBXL16, GALNTL5, CPA5, C3orf70, KLHL10, ADM5, SERF2, QPCT, CEACAM4, DNAI3, CLEC9A, ZNF444, C3orf36, BEND7, RHOXF2B, PYCR2, POPDC2, SLCO2A1, LOC79160, COL28A1, ELMO3, HNF1A-AS1, LHX9,
NHLH2, KLK10, SOX13, CMTM1, FAH, C6orf52, OAZ3, AUH, PHACTR2, SNCG, IRF2, ABHD11, TTPAL, TPBG, VPS52, FLJ45513, MAN1B1-DT, PMFBP1, LOC389332, GDPD4, WNT1, ERN2, SPTBN5, TSPYL6, PLAAT2,
LINC00847, PSMB10, CITED4, NDRG4, GPR143, EFCC1, ADORA2A-AS1, C16orf86, POLR2L, SYNE4, OGT, EML2, CHST1, ZIC2, PNLIPRP2, DSCR8, SALL2, SERPINA5, PRSS30P, FZD10-AS1, NQO1, BARHL2, C22orf42, GREB1L, PIPOX,
LMO1, KCNH1, STAT5A, SLC12A2, SLC12A4, SMIM24, TMEM82, ZIC1, ADAMTS16, NSUN5, FBXL21P, NECAB2, LOC100133091, CLEC2L, TMEM163, PCOLCE, FAM238C, CDHR2, PWWP2B, RTBDN, LOC645769, IQCH, HDDC3, KCNJ12, NOVA1,
LRATD1, PROC, PPP1R1A, ZBTB42, NLRP3, SERPINA1, APOL6, EYA4, GATA3, TESC, ITM2C, OR1E1, LINC00926, TRIM50, KLLN, EGFL6, RCAN2, RTP1, OGDHL, CISD1, ADSS1, KCNA6, WFDC1, CLDN3, IRX6,
INKA2, PRIMA1, PGM5, MGC16025, ZBTB26, LEKR1, MNMIP1, CYP3A7, HDDC2, TAPT1-AS1, B3GALT4, FAM74A4, LEP, STPG1, FAM133A, CPEB3, HPCAL1, REX1BD, DHRS13, IL13, DACT2, LOC732272, MORN1, OR10J3, ADM,
MEIOB, FAM74A1, UBD, RWDD2B, MMP10, GPA33, CLCN5, FANK1, MYLK3, VASN, IFIT1, CCNDBP1, TMT1B, LOC199882, TRIM55, NOS1, CIB4, FZD10, LTBR, PDE4B, TRIM66, EPHX3, APOLD1, PAX3, MSLNL,
ATP12A, TSPAN11, HDHD2, LOC728100, MB, C10orf67, DNASE2B, P2RX6, CDK5R2, VIPR2, LCAT, MAP7D3, BAIAP3, LZTS3, TMEM190, HIBADH, FUT3, SIGMAR1, ARHGEF17, LOC643201, FBLN7, NUDT9P1, SLC44A3, NLGN1, GSN,
KCTD17, IGFBP6, STX11, VIPR1, KRT81, EFR3A, TPD52L1, AGXT2, HEXIM1, LOC149351, DDX11L5, SCUBE3, THSD7A, COPS6, SLC26A11, ZIC5, TRIM52, TCEA2, KLHDC9, MIER3, DMGDH, PRR5, TNNI3, GARRE1, FBXL14,
TUBA4A, CCR6, DENND1C, EBF1, WASH3P, RHPN2P1

Low expression (515):
ERICH1, HPS1, CEP20, TTLL5, HEPACAM2, C1orf185, EBP, BRAF, AGR3, LDAF1, RNASEH2B, MAFB, PDZRN3, AGFG1, PRORP, TXNDC5, ZC2HC1B, NXPH2, BCAR1, LYAR, ZNF695, NME8, NEDD9, CBY2, EIF4B,
BLVRA, CD47, ACAT2, MYD88, INSIG1, CCSAP, ZNF45, XKR8, ETHE1, A1BG, USP25, RFFL, SLC28A3, DAXX, NOL9, PPP1R7, AATF, EIF4BP3, CDKN2AIP, MCM6, MARVELD1, MAP2K6, TM4SF4, WDR86, MARK3,
IL36RN, OR5AC2, ZNF512, EEF2, CAMK1D, LTB4R, MYO5BP2, PCDHB16, OVCH1, RPL7L1, TAF1D, ARPC3, RPP40, FASTKD3, CHCT1, SYNPO2L, THADA, TNFSF18, ZNF581, GDAP2, RPL36AL, LZIC, ZFYVE1, C1orf220, PIK3CG,
ASPN, C9, DHCR24, MIER1, CCDC9, ZNF497, GNL3, HAO2, CEP57L1, KBTBD11, PCYT1A, CDK7, STX2, STX6, PAPOLG, GLYR1, RSU1, PML, COX7B2, POLR3A, GTF2E2, GZMA, CDAN1, AHCY, CAP1,
HOMER3, AVPR1A, NOL8, TADA2A, BID, KANK2, RPS18, DGKK, SP8, NUDT3, AP4M1, ZNF749, SNRNP27, CTDP1, FURIN, ZNF121, CCL18, SETD3, EI24, CSH2, VIPAS39, SRSF7, MCU, KCNJ5-AS1, LINC02901,
SCD, POLG, TTC27, BRDT, ZNF436, GPAM, OTOR, POLR3D, SS18L2, FDFT1, XRN2, SLC15A4, RBM8A, AFG2A, PRKX, PWP1, APTX, ZRANB1, HTR3A, DORIP1, HMGB1, PCBP1-AS1, OR10G3, RMI1, KIAA1191,
UTP20, NINL, MTMR1, ZNF586, TPM1, EIF3H, EXOSC1, LOC391722, EIF4EBP1, STX7, FOXG1, SPANXN4, SLC35A3, RPS7, EIF4A1, RECQL, ZNF138, CASP12, CNOT10, CDH2, AKR1A1, FRMD5, SMG5, PIK3C2B, NXPH1,
PSMA7, RAD54L2, RPS8, ATRN, PITPNB, TMEM97, TRIR, SFRP1, TSTD2, WHR1B, C8orf88, POLR1D, RPL10, FOXD2, XAGE3, IFNG, LAS1L, RPL4, ATG2B, MEAK7, EIF4A1P6, SH2D1A, AACS, IL17RD, TNKS2,
C3orf52, RAD18, MED15, STRN, POLK, EIF2B1, NUTM1, PDCD6IP, STOML3, APOC4, FTSJ1, DLEU7, ZBED2, C8orf58, MRPL39, ZPBP2, RPS17, UXS1, ZDHHC2, LOC728613, C10orf71, MRPS5, HSD17B7, ABRAXAS1, SLC39A4,
CCL20, APOBEC3H, SLC24A5, KLC4, ALDH8A1, PPP3CA-DT, SQLE, LOC100128108, TRIAP1, HDIP1, SEPTIN4, RPL10A, RAD51D, SETX, PPME1, DHX38, CCL3L1, HTR3D, MFHAS1, HS3ST1, AMOTL2, EEF1B2, BRME1, CYFIP1, RPUSD4,
ATIC, VN1R10P, AKIRIN2, ITSN1, SSH1, RNH1, GPD1, WDR48, MPST, CEP76, MTERF1, RPLP0P2, HMGB1P1, MMP11, CSTF2, NUFIP1, SIRAL1, RPL10P1, BMPR1A, EPOR, CCT2, ITPKA, TICAM2, MACROD1, RPL7,
RABGAP1, ASAP1-IT1, HNRNPLL, MAN1B1, INTS7, CIP2A, EIF3I, LRCH3, FRG1, MRPL16, NPY, BUB3, OR5D16, KIF2A, INSC, EIF1AX, SHB, AKAP7, FMN1, TRMT44, STX5, METTL3, PTRHD1, CCDC71L, CCDC163,
ZNF507, TAGLN3, ERCC3, TBC1D31, RPL10L, FBLN1, RNF32-DT, OGG1, OR10H3, LOC93622, CISH, ZNF830, RPL18, IGBP1, SNHG17, GNRHR2, RACK1, YY1P2, ZNF230, PPP2R3B, TOMM20, LHX6, ENTR1, ST7-OT3, CRAMP1,
RAB28, IPO5, EFTUD2, ZNF277, SPART-AS1, ATXN3, PRKAA1, VRK3, HMGB1P16, LEPROTL1, HNRNPAB, SNTN, CSNK2A3, TEX10, SI, DHX8, ING2, EXOSC5, WRAP53, ZDHHC12, TUT7, TRMT11, EEF1G, TMEM50A, ROBO2,
B3GALNT2, MEX3D, KDM1B, DHX37, WBP2NL, PPHLN1, IFNAR1, PANX1, TUBA1C, ABCC13, FOXN3, CNST, VN1R1, ARHGEF2, DIMT1, WDR13, RBM48, VWA5B2, CCDC174, CHML, DUOXA2, METAP1, RPL3, ZNF33B, DEFB107B,
NOB1, TKT, LOC441601, GPN3, PARGP1, SHTN1, DPM1, TOP6BL, NADSYN1, FCHO2, TMEM39A, ZXDC, NCAPD3, TRHR, CNTD1, PWP2, DDX10, KXD1, MAP4K5, SUN2, BCL11B, SKIC3, SLC45A3, DLG5, UBE2I,
CPAP, ZNF211, SCARB2, IGFBP2, AKAP5, NUMA1, ZNF731P, PGD, UFD1, ZNF287, TIPIN, RPL36A, OR2D3, CLNK, USP3, C9orf78, SSR2, TAF7L, MRC2, SLC19A4P, CNGB3, ANAPC15, TRABD2B, FGFBP3, PA2G4,
NOA1, RPS4X, ZBTB49, TXNL1, ASTL, L1CAM, PTGES, AFF1, SLC35E4, RPL7A, EIF4A1P4, SERINC2, CAVIN4, USP10, NPC1L1, GNPAT, PPAN-P2RY11, ABCD2, TEPSIN, PSMB7, LYPD4, LCLAT1, PCDHGA2, RPL17, ACTN4,
MORC3, FEM1B, RPL6, MYL9, NOP53, H2AC1, TMEM185A, EIF3M, FAM131B, C1QTNF2, TBC1D23, TEX55, PSMG2, SMNDC1, ZNF791, TIA1, TMPRSS15, SUPT6H, ABL2, AHSA2P, DSPP, ARFGAP3, PCDHGB7, RNASEH1, CPVL,
ZC3H7A, TTTY22, MAML3, DOCK8-AS1, SLC1A7, ECHDC3, DDB2, ADH1A, TRNAU1AP, SCGN, LOC647030, HPS3, PARP2, HUS1, SRGAP2, ARMCX6, ORC2, LRRC8B, FAU, PGBD1, LOC390705, SLC35F2, OR5T3, STXBP2, EFL1,
SNRPCP2, ZNF552, ADCY3, EIF3IP1, PSMD11, TAS2R8, ALDH1L2, SERBP1, NOP16, LOC126170, HSCB, DEPDC1B, WDR43, FAM216B, PABPC3

Gene set: lateral habenular nucleus
The more dispersed of the two nerve cell groups situated deep to the habenular trigone; it receives fibers from the stria medullaris thalami and projects to the raphe nuclei, reticular formation of mesencephalon, pars compacta of substantia nigra, and hypothalamus and basal forebrain. (BRENDA Tissue and Enzyme Source Ontology, BTO_0002699)
